regulation of cytoskeleton organization (GO:0051493)
Drosophila melanogaster, FlyEnrichr library GO Biological Process GeneRIF

Set type: genes linked to the term through PubMed papers that mention both

Genes (18):
- Atf3 (Activating transcription factor 3)
- cnn (centrosomin)
- crb (crumbs)
- ct (cut)
- Fas2 (Fasciclin 2)
- hpo (hippo)
- ICA69 (Islet cell autoantigen 69 kDa)
- kn (knot)
- l(2)gl (lethal (2) giant larvae)
- Lam (Lamin)
- mir-1 (mir-1 stem loop)
- Nedd4 (Nedd4)
- Rab2 (Rab2)
- sals (sarcomere length short)
- Strip (Striatin interacting protein)
- Ten-a (Tenascin accessory)
- Ten-m (Tenascin major)
- wash (washout)
